GO term: Rad51C-XRCC3 complex
Species: Xenopus tropicalis
Database: Gene Ontology annotations
Description: A DNA recombinase mediator complex that contains the Rad51 paralogs RAD51C and XRCC3, or orthologs thereof.
Identifier: GO:0033065
Synonyms: CX3 complex; Rad55-Rad57 complex
Parent terms: is a DNA recombinase mediator complex; is a nuclear protein-containing complex
Aspect: cellular component
Evidence codes: IBA biological aspect of ancestor

Genes annotated directly (2):
- xrcc3 (X-ray repair complementing defective repair in Chinese hamster cells 3): part of, IBA
- rad51c (RAD51 paralog C): part of, IBA
